Organism: Homo sapiens
Source: miEAA, miRPathDB WikiPathways mature

microRNAs (156):
hsa-miR-4999-5p, hsa-miR-152-3p, hsa-miR-16-5p, hsa-miR-5572, hsa-miR-24-3p, hsa-miR-4662b, hsa-miR-17-5p, hsa-miR-4647, hsa-miR-6838-5p, hsa-miR-323a-5p, hsa-miR-365a-3p, hsa-miR-29a-3p, hsa-miR-509-3-5p, hsa-miR-4633-3p, hsa-miR-212-3p, hsa-miR-34a-5p, hsa-miR-4531, hsa-miR-98-3p, hsa-miR-6722-3p, hsa-miR-92a-1-5p, hsa-miR-103a-3p, hsa-miR-34b-5p, hsa-let-7f-2-3p, hsa-miR-4289, hsa-miR-200b-3p,
hsa-miR-6802-5p, hsa-miR-196b-5p, hsa-miR-497-5p, hsa-miR-129-2-3p, hsa-miR-34a-3p, hsa-miR-1233-5p, hsa-miR-106b-5p, hsa-miR-195-5p, hsa-miR-98-5p, hsa-miR-10b-5p, hsa-miR-21-5p, hsa-miR-504-5p, hsa-miR-4682, hsa-miR-9-5p, hsa-miR-449b-5p, hsa-miR-1908-5p, hsa-miR-16-1-3p, hsa-miR-185-5p, hsa-miR-429, hsa-miR-4666a-3p, hsa-miR-6816-5p, hsa-miR-30a-3p, hsa-miR-576-5p, hsa-miR-101-3p, hsa-miR-6787-5p,
hsa-miR-323a-3p, hsa-miR-196a-5p, hsa-let-7a-3p, hsa-miR-20b-5p, hsa-miR-378a-3p, hsa-miR-3159, hsa-miR-6825-5p, hsa-miR-29b-3p, hsa-miR-4718, hsa-miR-1909-3p, hsa-miR-6765-5p, hsa-miR-1537-5p, hsa-miR-4691-3p, hsa-miR-3180, hsa-miR-4700-3p, hsa-let-7f-1-3p, hsa-miR-222-3p, hsa-miR-6815-5p, hsa-miR-135a-5p, hsa-miR-515-3p, hsa-miR-646, hsa-miR-452-5p, hsa-miR-125b-5p, hsa-miR-424-5p, hsa-miR-7845-5p,
hsa-miR-4781-5p, hsa-miR-572, hsa-miR-5191, hsa-miR-148a-3p, hsa-miR-15b-5p, hsa-miR-34b-3p, hsa-miR-708-5p, hsa-miR-491-3p, hsa-miR-1185-1-3p, hsa-miR-16-2-3p, hsa-miR-622, hsa-let-7b-5p, hsa-miR-503-5p, hsa-miR-3616-3p, hsa-miR-4426, hsa-miR-4747-3p, hsa-let-7c-5p, hsa-miR-182-5p, hsa-miR-33b-5p, hsa-miR-5197-5p, hsa-miR-148a-5p, hsa-miR-4464, hsa-miR-663a, hsa-miR-203a-5p, hsa-miR-125a-5p,
hsa-miR-151a-5p, hsa-miR-6500-5p, hsa-miR-4524a-5p, hsa-miR-20a-5p, hsa-miR-106a-5p, hsa-miR-3180-3p, hsa-miR-3157-5p, hsa-let-7i-5p, hsa-miR-203a-3p, hsa-miR-193a-3p, hsa-miR-4524b-5p, hsa-miR-4803, hsa-miR-624-5p, hsa-miR-15a-5p, hsa-let-7d-5p, hsa-miR-300, hsa-let-7b-3p, hsa-miR-18a-5p, hsa-miR-3138, hsa-miR-22-3p, hsa-miR-155-3p, hsa-miR-512-5p, hsa-miR-4748, hsa-miR-200a-3p, hsa-miR-3147,
hsa-miR-519e-3p, hsa-miR-3663-3p, hsa-miR-541-5p, hsa-miR-205-5p, hsa-miR-509-5p, hsa-miR-4418, hsa-miR-3922-5p, hsa-miR-138-5p, hsa-miR-4735-3p, hsa-miR-582-5p, hsa-miR-1185-2-3p, hsa-miR-34c-5p, hsa-miR-6778-5p, hsa-miR-892b, hsa-miR-494-3p, hsa-miR-145-5p, hsa-miR-448, hsa-miR-28-5p, hsa-miR-6874-5p, hsa-miR-95-3p, hsa-let-7g-5p, hsa-miR-4643, hsa-miR-1972, hsa-miR-449a, hsa-miR-6865-5p,
hsa-miR-19a-3p, hsa-miR-218-5p, hsa-miR-195-3p, hsa-miR-147a, hsa-miR-223-3p, hsa-let-7a-5p

microRNA set: miRNAs involved in DNA damage response
